Gastrointestinal Hemorrhage
Homo sapiens, DisGeNET, curated associations

UMLS: C0017181
Class: Pathologic Function

Associated genes (9):
- APC (APC regulator of Wnt signaling pathway): score 0.40; CTD; 1 papers
- AVP (arginine vasopressin): score 0.30; CTD; 1 papers
- CSF2 (colony stimulating factor 2): score 0.30; CTD; 1 papers
- GAP43 (growth associated protein 43): score 0.30; GENOMICS_ENGLAND; 1 papers
- LTF (lactotransferrin): score 0.30; CTD; 1 papers
- RELN (reelin): score 0.30; GENOMICS_ENGLAND; 1 papers
- SLC5A6 (solute carrier family 5 member 6): score 0.30; GENOMICS_ENGLAND; 1 papers
- GAL (galanin and GMAP prepropeptide): score 0.30; GENOMICS_ENGLAND; 1 papers
- NRSN1 (neurensin 1): score 0.30; GENOMICS_ENGLAND; 1 papers
